# PMC7594482 F1

Organism: Homo sapiens
Source: Enrichr library PFOCR Pathways 2023
Set type: genes read from a pathway figure of a published paper
Resource: https://pfocr.wikipathways.org/

Genes (35):
- NR1I3 (nuclear receptor subfamily 1 group I member 3)
- MAK (male germ cell associated kinase)
- TGFB1 (transforming growth factor beta 1)
- WNT3A (Wnt family member 3A)
- FGFR1 (fibroblast growth factor receptor 1)
- SMO (smoothened, frizzled class receptor)
- GRB2 (growth factor receptor bound protein 2)
- FGF18 (fibroblast growth factor 18)
- SMAD3 (SMAD family member 3)
- CBL (Cbl proto-oncogene)
- SMAD2 (SMAD family member 2)
- KLF5 (KLF transcription factor 5)
- WNT5A (Wnt family member 5A)
- FGFR2 (fibroblast growth factor receptor 2)
- RYK (receptor like tyrosine kinase)
- FOXO1 (forkhead box O1)
- NFATC1 (nuclear factor of activated T cells 1)
- TGFBR2 (transforming growth factor beta receptor 2)
- HEYL (hes related family bHLH transcription factor with YRPW motif like)
- SUFU (SUFU negative regulator of hedgehog signaling)
- FRAT1 (FRAT regulator of Wnt signaling pathway 1)
- PTH (parathyroid hormone)
- PLP2 (proteolipid protein 2)
- RHO (rhodopsin)
- SHH (sonic hedgehog signaling molecule)
- SOX4 (SRY-box transcription factor 4)
- KRAS (KRas proto-oncogene, GTPase)
- GAB1 (GRB2 associated binding protein 1)
- BRAF (B-Raf proto-oncogene, serine/threonine kinase)
- FGF9 (fibroblast growth factor 9)
- SMAD4 (SMAD family member 4)
- HEY1 (hes related family bHLH transcription factor with YRPW motif 1)
- RUNX2 (RUNX family transcription factor 2)
- ROR2 (ROR family WNT receptor 2)
- CA1 (carbonic anhydrase 1)

Study: PMC7594482
